Organism: Drosophila melanogaster
Source: Alliance of Genome Resources curated wild-type expression

Genes expressed here (1):
- odd (odd skipped): (adult stage, in situ reporter) PMID:25619767

Structure: lobula plate tangential neuron Hx
A lobula plate tangential neuron whose cell body is found in the cell body rind of lateral neuropils. It arborizes in lobula plate layer 2 and projects contralaterally into the ventrolateral protocerebrum and anterior wedge. This neuron responds to front-to-back and back-to-front motion.
Identifier: FBbt:00111290
Parent terms: is a lobula plate tangential neuron; is a adult visual projection neuron; is a wedge projection neuron
